Dhdh
Mus musculus, miEAA, miRTarBase mature

microRNAs (19):
- mmu-miR-3473c
- mmu-miR-322-5p
- mmu-miR-466l-5p
- mmu-miR-107-3p
- mmu-miR-1906
- mmu-miR-466k
- mmu-miR-452-3p
- mmu-miR-466d-5p
- mmu-miR-497a-5p
- mmu-miR-450b-5p
- mmu-miR-466i-5p
- mmu-miR-15a-5p
- mmu-miR-804
- mmu-miR-103-3p
- mmu-miR-195a-5p
- mmu-miR-16-5p
- mmu-miR-1907
- mmu-miR-574-5p
- mmu-miR-15b-5p
